GO term: maturation of 5S rRNA
Species: Xenopus tropicalis
Database: Gene Ontology annotations
Description: Any process involved in the maturation of a precursor 5S ribosomal RNA (rRNA) molecule into a mature 5S rRNA molecule.
Identifier: GO:0000481
Parent terms: is a rRNA processing
Aspect: biological process
Evidence codes: IBA biological aspect of ancestor

Genes annotated directly (1):
- sart1 (SART1, U4/U6.U5 tri-snRNP-associated protein 1): involved in, IBA
